Mental retardation-polydactyly-uncombable hair
Homo sapiens, Enrichr library Rare Diseases AutoRIF Gene Lists

Set type: genes associated with a disease
Resource: https://amp.pharm.mssm.edu/geneshot/

Genes (249):
ABCB1, ABCC1, ABCC2, ABR, ACAN, ACE, ADM, AFF2, AFP, AGA, AGER, AHSG, AIDA, ALX4, AMELY, ANG, AP1S1, APOE, APP, ASL, ATP1A2, ATP7A, ATP7B, ATR, ATRN,
ATRX, BACE1, BAD, BDNF, BGLAP, BID, BMAL1, BMPR2, BRAF, C2, C3, C6, CA1, CA2, CACNA1C, CAPRIN2, CARS1, CASP10, CASP14, CASP8, CAST, CAV1, CBLIF, CBS, CD19,
CD28, CD4, CD6, CDC14A, CHAT, CHUK, CIC, CLDN3, CNTNAP2, COL1A1, COL1A2, COL3A1, COL5A2, CORT, CPM, CREBBP, CRP, CTBP2, CTLA4, CTNNB1, CYP19A1, CYP3A4, CYP3A5, CYP3A7, DDX11,
DGCR2, DGCR6, DLG1, DLX1, DLX2, DMD, DMPK, DSC1, DSC3, DSG1, DSG3, DSG4, DSP, EDA, EDNRB, EGF, EGFR, EP300, ERCC2, ERCC3, ERG, EXT1, F2, FAAH, FABP4,
FES, FGF3, FGF8, FGG, FKBP5, FMR1, FOXI1, G6PD, GAN, GCLC, GCLM, GFAP, GLS, GPX1, GPX4, GSS, GSTM1, GSTP1, GTF2H5, GTF3C3, HCCS, HES1, HIRA, HMX2, HNF1A,
HNF1B, HOXB8, HP, HPD, HPRT1, HRAS, IGF1, IGFBP3, IKBKB, IKBKE, IKBKG, INHA, INS, IPO8, ITCH, KEAP1, KRAS, KY, MAG, MAL, MALL, MAP2K1, MAP2K2, MIA, MKI67,
MLPH, MMP13, MOS, MPLKIP, MPO, MR1, MS4A3, MSC, MYO1B, MYO5A, NAGLU, NAPA, NBAS, NECTIN1, NES, NOTCH3, NPAS4, NPS, NSD1, NXF2, NXF3, NXF5, OCA2, OTOP1, PAH,
PAK2, PAPPA, PAX2, PER1, PER2, PER3, PGC, PGRMC1, PHF6, PIP, PLP1, POLR3A, POMC, PQBP1, PRKN, PRODH, PSD, PTER, PTH, PTPN11, QDPR, RAB27A, RAF1, RAN, RB1,
RECQL4, REN, RET, RHO, RHOG, RIDA, RS1, S1PR2, SATB2, SCD, SFI1, SHOC2, SKI, SKIC2, SKIC3, SLC33A1, SLC6A4, SLITRK1, SLITRK5, SMC3, SMPD1, SNRPN, SNURF, SOS1, SOX10,
SRC, SRD5A2, SRI, SRY, SURF1, TARS1, TGFB1, TLE5, TMC1, TNR, TPO, TPR, TRPS1, TYR, TYRP1, UBC, UBE3A, UBR1, USP18, XPA, XPC, ZNF24, ZNF396, ZNF397
